MAP3K5
Homo sapiens, Harmonizome dataset KEA Substrates of Kinases

mitogen-activated protein kinase kinase kinase 5. Mitogen-activated protein kinase (MAPK) signaling cascades include MAPK or extracellular signal-regulated kinase (ERK), MAPK kinase (MKK or MEK), and MAPK kinase kinase (MAPKKK or MEKK). MAPKK kinase/MEKK phosphorylates and activates its downstream protein kinase, MAPK kinase/MEK, which in turn activates MAPK. The kinases of these signaling cascades are highly conserved, and homologs exist in yeast, Drosophila, and mammalian cells. MAPKKK5 contains 1,374 amino acids with all 11 kinase subdomains. Northern blot analysis shows that MAPKKK5 transcript is abundantly expressed in human heart and pancreas. The MAPKKK5 protein phosphorylates and activates MKK4 (aliases SERK1, MAPKK4) in vitro, and activates c-Jun N-terminal kinase (JNK)/stress-activated protein kinase (SAPK) during transient expression in COS and 293 cells; MAPKKK5 does not activate MAPK/ERK. [provided by RefSeq, Jul 2008] (NCBI Entrez Gene Database, 4217)

Link: http://www.ncbi.nlm.nih.gov/gene/4217
Set type: kinase
Association: substrate-kinase associations from low-throughput or high-throughput phosphoproteomics data
Measurement: association by data aggregation

Genes (14):
- TNNT2 (troponin T2, cardiac type)
- MAP2K6 (mitogen-activated protein kinase kinase 6)
- GADD45B (growth arrest and DNA damage inducible beta)
- CDKN1A (cyclin dependent kinase inhibitor 1A)
- MAPK14 (mitogen-activated protein kinase 14)
- EIF2AK2 (eukaryotic translation initiation factor 2 alpha kinase 2)
- MAP4K3 (mitogen-activated protein kinase kinase kinase kinase 3)
- MAPK8 (mitogen-activated protein kinase 8)
- PDPK1 (3-phosphoinositide dependent protein kinase 1)
- STRAP (serine/threonine kinase receptor associated protein)
- DAXX (death domain associated protein)
- MAP3K5 (mitogen-activated protein kinase kinase kinase 5)
- MAP2K3 (mitogen-activated protein kinase kinase 3)
- MAP2K4 (mitogen-activated protein kinase kinase 4)
